Gene list: PMC11064142__F8
Species: Homo sapiens
Database: Harmonizome dataset PFOCR Pathway Figure Associations 2024
Description: A) Interaction of mir15a/16-5p cluster and mir-7641 with targeted genes involved in intrinsic and extrinsic signalling pathways of apoptosis (Pathway Figure Optical Character Recognition, )
Study: PMC11064142
Link: https://pfocr.wikipathways.org/figures/PMC11064142__F8.html
Set type: pathway
Association: protein-pathway associations extracted from figures in published literature
Measurement: association by literature curation

Genes (17):
JUN, CCNE1, ZBTB4, PCNA, MCL1, CCND1, MEI1, BCL2L11, PTEN, E2F7, BCL2, KRAS, CDKN1B, BAX, MYC, TLN1, VEGFA
